# Talibegron hydrochloride

Organism: Homo sapiens
Source: DSigDB
Evidence: PubChem bioassay activity

Targets (1):
- HSPB1 (heat shock protein family B (small) member 1): Ratio Potency (uM) 25.5996 uM
